Kdm4c
Mus musculus, miEAA, miRTarBase mature

microRNAs (2):
mmu-miR-136-5p, mmu-miR-24-3p
